tRNA transcription
Homo sapiens, Harmonizome dataset GO Biological Process Annotations 2023

The synthesis of transfer RNA (tRNA) from a DNA template. (Gene Ontology, GO_0009304)

Link: http://amigo.geneontology.org/amigo/term/GO_0009304
Set type: biological process
Association: gene-biological process associations from curated gene annotations
Measurement: association by literature curation

Genes (9):
GTF3C6, GTF3C5, POLR2L, GTF3C4, ZFP36L1, GTF3C3, GTF3C1, POLR2F, GTF3C2
